# carpal tunnel syndrome 2

Organism: Xenopus tropicalis
Source: Alliance of Genome Resources disease annotations
Evidence codes: IEA electronic annotation

A carpal tunnel syndrome that has material basis in heterozygous mutation in the COMP gene on chromosome 19p13.11.

Associated genes (1):
- comp (cartilage oligomeric matrix protein): implicated via orthology, IEA based on COMP (Hsa)

Identifier: DOID:0070467
Synonyms: CTS2
Parent terms: is a autosomal dominant disease; is a carpal tunnel syndrome
